kidney failure
Homo sapiens, Alliance of Genome Resources disease annotations

A kidney disease characterized by the failure of the kidneys to adequately filter waste products from the blood.

Identifier: DOID:1074
Synonyms: kidney failures; kidney insufficiency; renal failure; renal failures; renal insufficiency; renal unsufficiency
Parent terms: is a kidney disease
Child terms with annotated genes: ARC syndrome (2); autosomal dominant tubulointerstitial kidney disease 4 (1); renal coloboma syndrome (1); progressive myoclonus epilepsy 4 (1); X-linked nephrolithiasis type I (1); acute kidney failure (208); uremia (35); chronic kidney disease (197)
Further genes annotated only to more specific terms: 349
Evidence codes: IAGP association of genotype and phenotype; IDA direct assay; IEA electronic annotation; IEP expression pattern

Associated genes (35):
- MT1H (metallothionein 1H): marker via orthology, IEA based on Mt1a (Rno), Mt2 (Rno)
- MT1X (metallothionein 1X): marker via orthology, IEA based on Mt1a (Rno), Mt2 (Rno)
- AMBP (alpha-1-microglobulin/bikunin precursor): marker, IEP PMID:18046670
- MT1E (metallothionein 1E): marker via orthology, IEA based on Mt2 (Rno)
- HIF1A (hypoxia inducible factor 1 subunit alpha): marker via orthology, IEA based on Hif1a (Rno)
- MT1A (metallothionein 1A): marker via orthology, IEA based on Mt1a (Rno), Mt2 (Rno)
- RHCG (Rh family C glycoprotein): marker via orthology, IEA based on Rhcg (Rno)
- IL1B (interleukin 1 beta): implicated via orthology, IEA based on Il1b (Rno)
- NAMPT (nicotinamide phosphoribosyltransferase): marker via orthology, IEA based on Nampt (Rno)
- GRP (gastrin releasing peptide): marker, IEP PMID:30146822
- DRD1 (dopamine receptor D1): implicated, IAGP PMID:19675531
- ERCC1 (ERCC excision repair 1, endonuclease non-catalytic subunit): implicated, IAGP PMID:19786980
- ACMSD (aminocarboxymuconate semialdehyde decarboxylase): implicated via orthology, IEA based on Acmsd (Rno)
- MTHFR (methylenetetrahydrofolate reductase): implicated, IAGP PMID:20433440
- GFER (growth factor, augmenter of liver regeneration): implicated, IDA PMID:18929838
- MT2A (metallothionein 2A): marker via orthology, IEA based on Mt2 (Rno)
- CD80 (CD80 molecule): marker via orthology, IEA based on Cd80 (Rno)
- MT1F (metallothionein 1F): marker via orthology, IEA based on Mt1a (Rno), Mt2 (Rno)
- SLCO4C1 (solute carrier organic anion transporter family member 4C1): marker via orthology, IEA based on Slco4c1 (Rno)
- KL (klotho): implicated via orthology, IEA based on Kl (Rno)
- NPHS1 (NPHS1 adhesion molecule, nephrin): marker via orthology, IEA based on Nphs1 (Rno)
- CRP (C-reactive protein): marker, IEP PMID:20710104
- TBXA2R (thromboxane A2 receptor): implicated via orthology, IEA based on Tbxa2r (Rno)
- SERPINF1 (serpin family F member 1): marker, IEP PMID:16828495
- PARP1 (poly(ADP-ribose) polymerase 1): marker via orthology, IEA based on Parp1 (Rno)
- MT1B (metallothionein 1B): marker via orthology, IEA based on Mt2 (Rno)
- PHEX (phosphate regulating endopeptidase X-linked): marker via orthology, IEA based on Phex (Rno)
- EDN1 (endothelin 1): marker via orthology, IEA based on Edn1 (Rno)
- TLR4 (toll like receptor 4): marker via orthology, IEA based on Tlr4 (Rno)
- SPP1 (secreted phosphoprotein 1): marker, IEP PMID:21034455
- PPARGC1A (PPARG coactivator 1 alpha): implicated via orthology, IEA based on Ppargc1a (Rno)
- MT1L (metallothionein 1L (pseudogene)): marker via orthology, IEA based on Mt1a (Rno), Mt2 (Rno)
- SLC22A2 (solute carrier family 22 member 2): marker via orthology, IEA based on Slc22a2 (Rno)
- TNFRSF1B (TNF receptor superfamily member 1B): marker, IEP PMID:9650354
- TLR2 (toll like receptor 2): marker via orthology, IEA based on Tlr2 (Rno)
